Organism: Mus musculus (genes given as human orthologs)
Source: Harmonizome dataset Allen Brain Atlas Adult Mouse Brain Tissue Gene Expression Profiles
Set type: tissue
Association: gene-tissue associations by differential expression of gene across tissues
Measurement: gene expression by in situ hybridization

High expression (510):
RNF111, SERPINB7, NUDT11, C1QB, SPAG4, DNAH14, BLTP1, HK1, CCL28, NME1, HERC2, ISM1, ADH1C, CHRNA7, RNF166, ALDH5A1, P4HTM, TSC1, EMX2, PRPF40B, LAX1, FGD5, CD3E, TPH2, SLC30A4,
TTC12, EOGT, ARHGEF15, MASTL, DGAT1, UMOD, IFT70B, DGKQ, RBM3, CD36, KIF26A, SPAG6, MAOB, CLCN5, GP1BB, MTHFD2L, MCRIP1, EGFLAM, DRC11, PYGO1, SCG5, CREBRF, FDFT1, HSD17B12, NAA16,
PSMA6, SERGEF, GUCY2F, MVD, SHOC1, GIP, SARS1, UCN, DTNA, PCM1, GPC5, WDR64, DECR2, ORMDL2, CMA1, SBK3, HDAC6, CGREF1, TNFSF18, SLC71A1, COLGALT1, TGFBR2, BCAM, CDH8, ISCU,
RLN3, CDS2, NLRC4, MYBPH, UBP1, ANKRD24, FAM228B, RTRAF, ATG2B, USP19, PLEKHG4, MANBA, SKAP2, SLC22A3, PCDH11X, TECR, TCN2, TUBB3, CASTOR2, H2AZ2, CARMIL3, PAX7, ARHGEF11, ZBTB4, LONP1,
STEAP4, RPS17, SH3GLB2, PLOD2, TIMM17B, MEPE, MAP4K2, SLC32A1, SPATA24, GNG5, ERO1A, ASAH1, SNRPD3, PNMA8B, TRAP1, DVL1, LRRC47, ZBTB2, RIMKLB, ATF7, DSC2, LRRC24, SAXO4, SCRIB, GRK2,
SLC45A2, HDAC10, OR4C45, MCCC1, TSPAN32, PHKG2, ARRB2, PSME3, DNTTIP1, ANTKMT, DGKA, UQCRFS1, NBR1, HOXC9, ASCC1, SPG7, GHRL, SEC24A, DLL1, CRIP3, SRP19, TMEM41B, PGAM1, TNFSF13, LAMP3,
FNDC8, RRAGB, SLC39A11, BBX, SMYD3, SAMD3, LRFN3, ENPP5, AGR3, SLC16A12, DNAJC12, TRUB1, TMEM204, AMPD3, PTBP2, TMEM117, SGPL1, PARN, RNF103, PI4KA, SLC19A3, ALLC, TJP3, PDGFRL, FRAT2,
PKIB, GABPA, EFR3B, MOB4, CCT4, ACAT1, VAPB, HDAC3, CRAT, DSTYK, HCAR2, HPS1, IP6K1, STARD5, AMN1, NAV1, GOLGB1, SYCP2, KIFC2, FAM227A, MGRN1, LRRC46, OAT, RBPJ, LRRC43,
POP7, GALNT2, PGD, C4orf17, DHX9, SLC36A1, SYNJ2BP, AP3M1, POLR3K, PRR9, MRPL35, FABP1, DCTN4, CERT1, GGNBP2, MMP28, SDAD1, VCAM1, ECI1, ZFC3H1, CHRNA5, RHOC, SELENOI, TCTA, RGS13,
SLC6A2, MAST1, DBH, LHFPL3, GPAT3, CAMP, GFRAL, ELAVL2, BBS4, ZSCAN29, CCSER1, TAFAZZIN, ZFPM2, MSANTD4, ZDHHC1, SLC6A4, FGFR3, RLIM, OXSR1, OSCP1, KRT84, HSPA12B, RNF217, RAC3, HTR2C,
QNG1, RGS5, SNX32, SUSD2, IDH3G, CNTNAP4, TUFM, MIP, SLC7A1, CORIN, MIS18BP1, HYOU1, OTOR, PSME1, IGF1, DNAI3, NT5C3B, ITPR2, PDE7A, CTBP2, PRKN, CRLS1, HIGD1A, DENND6A, SAR1B,
FAM76B, BACE1, DCPS, SPAG16, HTR1A, AKNAD1, KLHL1, KRT4, ZFYVE16, ZW10, SPA17, CAB39L, TRAPPC8, NAGPA, ELOVL6, DNAJC4, SEMA6C, CCDC125, RB1CC1, DDX3Y, OR52B4, AVPR2, EIF5A, TBC1D8B, TSR2,
DFFB, SLC22A23, HSPA9, SLC24A5, WDR48, C19orf44, CDADC1, FH, MKKS, LRFN5, RRP15, CHSY1, TUBGCP3, SPATC1L, ANAPC5, CDH22, IGDCC3, NMB, COMTD1, OGDH, ODF4, GPKOW, CRX, TMX2, HENMT1,
RBMS3, ARMC2, NUBP2, SGO1, RAG2, EIF4EBP3, TMCO1, DEPDC5, MCEMP1, RAD51D, RAPH1, SLC6A1, ANKRD6, SMAD5, INSIG1, RAB34, CSDE1, ABAT, DYNLT4, CCDC66, TYW2, GAD1, ZNF559-ZNF177, SOX2, C14orf93,
MAPK15, USP54, ZMAT3, TRIM66, LRRC38, RRAGC, PLEKHM2, CCDC61, AP3B1, POU2AF3, CFAP45, TADA2B, YARS2, PTPN14, MIA, ACACA, GUCY2C, APEH, KCNH8, GPATCH8, TMEM126A, DRAP1, VIT, GOT1L1, COBLL1,
OPHN1, AP3S2, MECP2, GPI, SEC23A, SEPTIN3, MAP3K2, PAX3, LRPAP1, MRGPRG, ALDOB, ZC3H12C, ATXN7L1, ACTBL2, NUDT16L1, GSTO1, UBAP2, ISCA2, RNASE2, GPR149, EN1, DCAF11, TAS2R41, CMKLR1, SLC2A1,
TRIM71, SLIT2, ZNF76, C14orf119, VPS33B, BPNT1, HNF1A, MORF4L1, PALS2, VSIG10, DNA2, KCTD8, IRX4, VGF, NAP1L3, RPAP1, IDH1, ERGIC1, CA14, TULP3, FAM184A, ARHGAP12, FAN1, KLHL22, EPS15L1,
SNRPD1, ESR2, WRNIP1, GALNTL5, INSYN2A, PCDHB11, MTERF3, TMEM87B, WDR77, CLSTN3, RBM11, MYOM3, ZNF786, ST6GALNAC2, TEKT1, HSF5, RDH10, SP8, MSS51, CNTRL, CDK16, RPRD1A, POGLUT1, UBA2, PRAM1,
HNRNPA2B1, RPGRIP1L, CYP51A1, SMARCA5, SELENON, CFAP44, RNF14, C1orf115, NOL7, HNRNPH1, DENND1B, DENND3, SIRAL2, WFDC8, POLR1C, FXR1, ATP8B1, IQCF1, SYNE4, TTC34, ZDBF2, TAF1, PTDSS1, IRX1, RIPK2,
MEIG1, DOK2, MAP4K4, CBFB, KXD1, DNAJC25, NHLH2, OOSP2, AURKA, MGA, ZNF275, DNAJC27, CHD5, ITGAD, GAD2, KCNJ13, PBX3, S100A8, PCDHA7, NEK3, FBXL19, TSPAN6, CFAP43, TFF3, PGRMC2,
DENND4B, ZNF639, RSPH3, RNASEL, B3GNT5, GPR65, COPS3, AGBL2, TNS1, PLIN2

Low expression (400):
KIF2C, HAUS7, CCDC73, A1CF, CCDC154, EIF4EBP2, SH2D4B, OXGR1, ZCCHC24, ICAM2, CDC20, SOST, LARGE2, YIPF7, SEC14L3, COL7A1, PARP9, FNDC7, HEYL, GNRHR, TIAM2, LRP4, USP1, TMEM17, GABRA5,
PHF21A, MRGPRX1, USP15, TRIB2, CHP2, TNFRSF25, NUDT13, PTGR1, TAP1, ETFBKMT, KNG1, REEP6, HYCC2, USP43, NXNL1, RNASEH2B, PRR5, NMI, CEP290, TRIAP1, CCDC157, IL18, SLC30A8, FAM131A, TSLIG3A,
LOC728637, SDS, NPL, MICAL1, DCTPP1, DERL2, DHX32, PARP2, MTG2, WDR76, AADAT, PLCH2, SPMIP10, GET4, PLXND1, GPN2, MRPS18C, INTS7, RBM20, PHTF1, OBP2B, BET1L, PHKG1, TOR1B, CLHC1,
RPL27, FBXO47, EIF1AD, IL17RD, ARPP19, POP1, ITGAM, MTMR2, EXTL3, MZT1, FBXL20, ESRP1, CCR5, DMRT1, CGRRF1, RNPS1, LNX2, SLC23A1, CRLF1, GPR34, POLR2H, KRT25, DSC1, HAUS1, IL31RA,
ZNF613, LENEP, GPR20, CZIB, VMA22, CLCA1, LRRC66, RALY, VRK2, CERS6, NAB2, CD302, IP6K3, SP110, FABP6, IL1A, SLC50A1, GDNF, EEPD1, VMO1, ZWILCH, FEZF2, SLC16A10, COXFA4L3, NOL11,
LCA5L, UBE2W, SYCN, TWF1, NANP, GBP4, CLBA1, LHX6, REEP4, MDFIC, CSTF2T, GRK1, ACE2, SLC9B1, YPEL1, PROS1, CCDC9, MED26, STXBP2, CDKL3, HS2ST1, ZBTB10, ZGRF1, F2RL1, CCDC12,
PLEKHF1, THBS1, DDX46, LIPI, MGME1, SMC5, KRT23, APOH, NEK7, SH3BP1, TRIM54, LDLRAP1, TCL1A, RIPK1, APOBEC3B, TMA16, LZTS1, EIF6, MS4A1, DNAJB11, DHDH, PARP3, KIF18A, RSPH6A, GPHB5,
EFNA3, CD28, ALOX5AP, IL36B, GTF2E2, CXCL17, LIPK, MID1, RBP4, ZNF334, NUDT9, RPS6KB1, PDK1, FTSJ1, FHL2, CPLANE2, CRYBG1, LEPR, MAP7, CWC27, RCSD1, HOXC8, YIPF4, ZFP36, VGLL4,
PHYHIP, ORC4, CPA1, SERPINA6, RADX, MAIP1, OR1I1, MRPS21, MLEC, TSSK2, KLK8, COMMD5, ZSCAN20, TRH, PLEKHA4, SYNGR4, CDCA5, HSD17B1, FGFBP3, PRSS23, ADRB2, SFXN2, TXNL4B, NFXL1, TMEM161B,
FBP1, CRTC2, TBX19, SYNCRIP, MCCC2, POMK, FZD1, TBC1D10A, RPAP2, ZPLD1, IGF2BP2, CXCL13, OSMR, ECM2, FBXL18, SP6, C1orf162, H1-2, TMEM121B, NADSYN1, CCDC77, HSCB, TPK1, TMEM38B, PPP1R3G,
METTL23, TRAPPC2, IL13, TAL2, PHTF2, UBA1, EIF3B, C9orf78, ANGPTL2, ANKRD2, SELE, BRAP, SPON2, XRCC6, POMT1, PFN3, DIABLO, TPP1, HIP1, KLHL10, CNKSR1, DNASE2B, EGLN2, GFM2, CRABP2,
RGS19, NCOA2, TCAP, SLC25A20, CYSLTR2, CPT1B, C6orf15, NECAB1, CDHR5, MARK3, LHX2, LYG2, SLK, SNED1, INO80, MINDY3, SMO, LIPM, ARID3A, ACTG2, RGS14, PFAS, C1orf53, LRRC2, DHRS7,
CLIC1, CASP3, LCP2, PLSCR4, APOA4, DCAF17, CYP4A22, KRT7, NAPRT, ISX, SCGB1A1, BCDIN3D, RPS6KA6, NEK6, WDR45B, SUN5, ATP23, ZNF317, DELE1, SMPD4, GSDMD, ZBTB35, CLRN1, MTMR12, RIOK2,
ZNF467, TTC8, XPO7, INF2, FAAP24, ITPRID1, F2, PDE6A, POLE2, ESRP2, SLC36A3, STOX1, WDR19, FGFR1OP2, NTMT1, BMP2K, NOC4L, PLPP5, FAM110A, METTL5, TOR4A, POLR1F, TMCC3, XXYLT1, UNG,
METRNL, TEP1, NT5DC2, ROBO2, KY, SASH3, ASB11, FAM167B, ATP4B, GIMAP1-GIMAP5, UBA7, RPL37, SERTAD1, SF3B3, ZC4H2, ANO2, LUC7L, OR52B2, TEKT3, NMRK1, SOWAHA, PXK, NIPAL1, FBXL8, MED25,
APPBP2, NLRC3, CPT1C, OR51F2, ACSM3, IRF2, MISP, SOWAHD, SMIM24, TMEM220, TBL3, RMND1, ETV1, POLR1B, CEP95, PIWIL1, TIPIN, ATXN1, AEBP2, ZNF436, MEDAG, TIPE2, DNM2, CENPM, C8orf33

Gene list: r1 part of dorsal raphe nucleus
